GO term: eukaryotic 48S preinitiation complex
Species: Danio rerio
Database: Gene Ontology annotations
Description: The protein-ribosome-tRNA complex that has just recognized the start codon of a capped mRNA. It is composed of the small ribosomal subunit, eukaryote initiation factors (eIF) eIF3 complex, eIF1, eIF1A, eIF2-GDP, eIF4 complex and initiatior-methionine-tRNA. Recognition of the start codon triggers downstream steps in the pathway, including eIF1 dissociation; Pi release from eIF2; and conversion to the closed, scanning-arrested conformation of the PIC.
Identifier: GO:0033290
Synonyms: eukaryotic 48S pre-initiation complex
Parent terms: is a cytosolic translation preinitiation complex
Aspect: cellular component
Evidence codes: IEA electronic annotation

Genes annotated directly: part of, IEA (15):
- eif3a (eukaryotic translation initiation factor 3 subunit A)
- eif3ba (eukaryotic translation initiation factor 3, subunit Ba)
- eif3c (eukaryotic translation initiation factor 3, subunit C)
- eif3d (eukaryotic translation initiation factor 3, subunit D)
- eif3ea (eukaryotic translation initiation factor 3, subunit E, a)
- eif3eb (eukaryotic translation initiation factor 3, subunit E, b)
- eif3f (eukaryotic translation initiation factor 3, subunit F)
- eif3g (eukaryotic translation initiation factor 3, subunit G)
- eif3ha (eukaryotic translation initiation factor 3, subunit H, a)
- eif3hb (eukaryotic translation initiation factor 3, subunit H, b)
- eif3i (eukaryotic translation initiation factor 3, subunit I)
- eif3jb (eukaryotic translation initiation factor 3, subunit Jb)
- eif3k (eukaryotic translation initiation factor 3, subunit K)
- eif3l (eukaryotic translation initiation factor 3 subunit L)
- eif3m (eukaryotic translation initiation factor 3, subunit M)
